# autosomal recessive nonsyndromic deafness 88

Organism: Homo sapiens
Source: Alliance of Genome Resources disease annotations
Evidence codes: IAGP association of genotype and phenotype; IEA electronic annotation

An autosomal recessive nonsyndromic deafness that has material basis in mutation in the ELMOD3 gene on chromosome 2p11.

Associated genes (1):
- ELMOD3 (ELMO domain containing 3): implicated, IAGP | implicated via orthology, IEA based on Elmod3 (Mmu)

Identifier: DOID:0110533
Synonyms: autosomal recessive deafness 88; AUTOSOMAL RECESSIVE NONSYNDROMIC HEARING LOSS 88; DFNB88
Parent terms: is a autosomal recessive nonsyndromic deafness
